Organism: Staphylococcus aureus USA300
Source: iModulonDB, dataset staph_precise165
Method: independent component analysis of an RNA expression compendium
Expression variance explained: 1.13%

Member genes:
- USA300HOU_RS15710
- USA300HOU_RS15050: hypothetical protein
- USA300HOU_RS15715
- USA300HOU_RS15720
- USA300HOU_RS05895: hemolytic protein
- USA300HOU_RS05900: hemolytic protein
- USA300HOU_RS10955: delta-hemolysin

iModulon: PSM iModulon
Function: Virulence
Category: functional
